Organism: Homo sapiens
Source: Harmonizome dataset GO Molecular Function Annotations 2015
Set type: molecular function

Genes (24):
AEBP1, AGBL1, AGBL2, AGBL3, AGBL4, AGBL5, AGTPBP1, CPA1, CPA2, CPA3, CPA4, CPA5, CPA6, CPB1, CPB2, CPD, CPE, CPM, CPN1, CPO, CPXM1, CPXM2, CPZ, PEPD

Gene list: metallocarboxypeptidase activity
Catalysis of the hydrolysis of C-terminal amino acid residues from a polypeptide chain by a mechanism in which water acts as a nucleophile, one or two metal ions hold the water molecule in place, and charged amino acid side chains are ligands for the metal ions. (Gene Ontology, GO_0004181)
Link: http://amigo.geneontology.org/amigo/term/GO:0004181
